Disease: methemoglobinemia
Species: Danio rerio
Database: Alliance of Genome Resources disease annotations
Description: The presence of methemoglobin in the blood, resulting in cyanosis. A small amount of methemoglobin is present in the blood normally, but injury or toxic agents convert a larger proportion of hemoglobin into methemoglobin, which does not function reversibly as an oxygen carrier. Methemoglobinemia may be due to a defect in the enzyme NADH methemoglobin reductase (an autosomal recessive trait) or to an abnormality in hemoglobin M (an autosomal dominant trait). (Dorland, 27th ed)
Identifier: DOID:10783
Synonyms: methemoglobinemias
Parent terms: is a hemoglobinopathy
Child terms with annotated genes: methemoglobinemia and ambiguous genitalia (1)
Evidence codes: IEA electronic annotation

Associated genes (8):
- cyb5a (cytochrome b5 type A (microsomal)): implicated via orthology, IEA based on CYB5A (Hsa)
- cyb5r1 (cytochrome b5 reductase 1): implicated via orthology, IEA based on T05H4.4 (Cel)
- cyb5r2 (cytochrome b5 reductase 2): implicated via orthology, IEA based on T05H4.4 (Cel)
- cyb5r3 (cytochrome b5 reductase 3): implicated via orthology, IEA based on CYB5R3 (Hsa), T05H4.4 (Cel)
- hbaa1 (hemoglobin, alpha adult 1): implicated via orthology, IEA based on HBA1 (Hsa)
- hbae1.1 (hemoglobin, alpha embryonic 1.1): implicated via orthology, IEA based on HBA1 (Hsa)
- hbae4 (hemoglobin alpha embryonic-4): implicated via orthology, IEA based on HBA1 (Hsa)
- hbba2 (hemoglobin, beta adult 2): implicated via orthology, IEA based on HBB (Hsa)
